microRNA set: Highly expressed in Meningeal
Species: Homo sapiens
Database: miEAA, Cellular miRNAome Highly expressed mature

microRNAs (10):
hsa-let-7a-5p hsa-miR-22-3p hsa-miR-21-5p hsa-miR-30a-5p hsa-miR-143-3p hsa-miR-127-3p hsa-miR-222-3p hsa-miR-100-5p hsa-let-7f-5p hsa-miR-92a-3p
